Organism: Mus musculus
Source: ChIP-Atlas target genes
Method: ChIP-seq peaks within 5 kb of the transcription start site, averaged over public experiments; at most 1,000 genes are listed

Genes ranked by mean peak score (46):
- Tcstv3 (2 cell stage variable group member 3)
- Abhd6 (abhydrolase domain containing 6)
- Or6c213 (olfactory receptor family 6 subfamily C member 213)
- Wwox (WW domain-containing oxidoreductase)
- Brox (BRO1 domain and CAAX motif containing)
- Aida (axin interactor, dorsalization associated)
- Cldn34d (claudin 34D)
- Esr1 (estrogen receptor 1 (alpha))
- Tmem125 (transmembrane protein 125)
- Asmt (acetylserotonin O-methyltransferase)
- Oasl1 (2'-5' oligoadenylate synthetase-like 1)
- Kpna1 (karyopherin subunit alpha 1)
- Csf2ra (colony stimulating factor 2 receptor, alpha, low-affinity (granulocyte-macrophage))
- Tent5c (terminal nucleotidyltransferase 5C)
- Aadacl2fm1 (AADACL2 family member 1)
- Ifna13 (interferon alpha 13)
- Uts2b (urotensin 2B)
- Mfhas1 (malignant fibrous histiocytoma amplified sequence 1)
- Anxa2r1 (annexin A2 receptor 1)
- Tex48 (testis expressed 48)
- Ankar (ankyrin and armadillo repeat containing)
- Gcgr (glucagon receptor)
- Asb2 (ankyrin repeat and SOCS box-containing 2)
- H2-Ea (histocompatibility 2, class II antigen E alpha)
- Zfp809 (zinc finger protein 809)
- Nxpe4 (neurexophilin and PC-esterase domain family, member 4)
- Ccl4 (C-C motif chemokine ligand 4)
- Cdh12 (cadherin 12)
- Ehd1 (EH-domain containing 1)
- Plcl2 (phospholipase C-like 2)
- Alg9 (ALG9 alpha-1,2-mannosyltransferase)
- Mapkap1 (mitogen-activated protein kinase associated protein 1)
- Snx32 (sorting nexin 32)
- Inpp5b (inositol polyphosphate-5-phosphatase B)
- Ift57 (intraflagellar transport 57)
- Psma6 (proteasome subunit alpha 6)
- Mcemp1 (mast cell expressed membrane protein 1)
- Sbno2 (strawberry notch 2)
- Rasa2 (RAS p21 protein activator 2)
- Sqstm1 (sequestosome 1)
- Gbp9 (guanylate-binding protein 9)
- Washc1 (WASH complex subunit 1)
- Nr1d1 (nuclear receptor subfamily 1, group D, member 1)
- Vmn2r102 (vomeronasal 2, receptor 102)
- Il31ra (interleukin 31 receptor A)
- Dlgap4 (DLG associated protein 4)

Factor: Relb (Relb proto-oncogene, NFKB subunit)
